A1-type glycerophospholipase activity
Rattus norvegicus, Gene Ontology annotations

A glycerophospholipase activity that cleaves the fatty acid attached to the sn-1 position of the glycerol group of a glycerophospholipid.

Identifier: GO:0140322
Parent terms: is a glycerophospholipase activity; is a carboxylic ester hydrolase activity
Child terms with annotated genes: glycerophospholipid phospholipase A1 activity (16); lysophospholipase A1 activity (22)
Aspect: molecular function
Evidence codes: IEA electronic annotation

Genes annotated directly (1):
- Pla1a (phospholipase A1 member A): enables, IEA

Further genes annotated to more specific terms (32):
Abhd12 Abhd12b Abhd16b Abhd3 Abhd4 Aspg Cel Enpp2 Gde1 Gdpd1 Gdpd3 Lipc Lipg Lpl Lypla1 Lypla2 Pla2g15 Pla2g4a Pla2g4b Pla2g4c Pla2g4f Pla2g6 Plaat1 Plaat3 Plaat5
Plb1 Pnlip Pnliprp1 Pnliprp2 Pnpla6 Pnpla7 Pnpla8
